MBTD1
Homo sapiens, miEAA, miRTarBase mature

microRNAs (17):
- hsa-miR-101-3p
- hsa-miR-1277-5p
- hsa-miR-128-3p
- hsa-miR-149-5p
- hsa-miR-151a-3p
- hsa-miR-190a-3p
- hsa-miR-27a-3p
- hsa-miR-3658
- hsa-miR-3688-3p
- hsa-miR-5011-5p
- hsa-miR-5587-5p
- hsa-miR-590-3p
- hsa-miR-6083
- hsa-miR-6507-3p
- hsa-miR-676-5p
- hsa-miR-7856-5p
- hsa-miR-8076
